Set: abnormal female meiosis
Species: Mus musculus (genes given as human orthologs)
Database: Harmonizome dataset MPO Gene-Phenotype Associations
Description: anomaly in the process of nuclear division that results in ova with one half the normal chromosome number of the original cell (Mammalian Phenotype Ontology, MP_0005168)
Link: http://www.informatics.jax.org/searches/Phat.cgi?id=MP:0005168
Set type: phenotype
Association: gene-phenotype associations from phenotyping studies of knockout mice
Measurement: association by various assays depending on phenotype

Genes (54):
- PRDM9 (PR/SET domain 9)
- ZC3HC1 (zinc finger C3HC-type containing 1)
- SYCP2 (synaptonemal complex protein 2)
- SGO2 (shugoshin 2)
- CDC20 (cell division cycle 20)
- RAD51C (RAD51 paralog C)
- DICER1 (dicer 1, ribonuclease III)
- HORMAD2 (HORMA domain containing 2)
- CKS2 (CDC28 protein kinase regulatory subunit 2)
- AKAP1 (A-kinase anchoring protein 1)
- MOS (MOS proto-oncogene, serine/threonine kinase)
- HORMAD1 (HORMA domain containing 1)
- TRIP13 (thyroid hormone receptor interactor 13)
- SYCE3 (synaptonemal complex central element protein 3)
- SYCE2 (synaptonemal complex central element protein 2)
- DMC1 (DNA meiotic recombinase 1)
- MLH3 (mutL homolog 3)
- MEI1 (meiotic double-stranded break formation protein 1)
- REC8 (REC8 meiotic cohesin complex component)
- STRA8 (stimulated by retinoic acid 8)
- GJA4 (gap junction protein alpha 4)
- SPO11 (SPO11 initiator of meiotic double strand breaks)
- ATM (ATM serine/threonine kinase)
- MSH4 (mutS homolog 4)
- SUN1 (Sad1 and UNC84 domain containing 1)
- NOS3 (nitric oxide synthase 3)
- PABPC1L (poly(A) binding protein cytoplasmic 1 like)
- CDC25B (cell division cycle 25B)
- TERB1 (telomere repeat binding bouquet formation protein 1)
- TERC (telomerase RNA component)
- TP73 (tumor protein p73)
- BRWD1 (bromodomain and WD repeat domain containing 1)
- SMC1B (structural maintenance of chromosomes 1B)
- CPEB1 (cytoplasmic polyadenylation element binding protein 1)
- RSPO1 (R-spondin 1)
- FMN2 (formin 2)
- SYCP3 (synaptonemal complex protein 3)
- RAD21 (RAD21 cohesin complex component)
- SPATA22 (spermatogenesis associated 22)
- HSF1 (heat shock transcription factor 1)
- TEX12 (testis expressed 12)
- SPIN1 (spindlin 1)
- NPPC (natriuretic peptide C)
- RAD21L1 (RAD21 cohesin complex component like 1)
- MARF1 (meiosis regulator and mRNA stability factor 1)
- PDE3A (phosphodiesterase 3A)
- MSH5 (mutS homolog 5)
- MLH1 (mutL homolog 1)
- TET1 (tet methylcytosine dioxygenase 1)
- CCNB1IP1 (cyclin B1 interacting protein 1)
- LFNG (LFNG O-fucosylpeptide 3-beta-N-acetylglucosaminyltransferase)
- UBB (ubiquitin B)
- GPR3 (G protein-coupled receptor 3)
- NPR2 (natriuretic peptide receptor 2)
